# aspartyl-tRNA aminoacylation

Organism: Macaca mulatta
Source: Gene Ontology annotations
Aspect: biological process
Evidence codes: IEA electronic annotation

The process of coupling aspartate to aspartyl-tRNA, catalyzed by aspartyl-tRNA synthetase. The aspartyl-tRNA synthetase is a class-II synthetase. The activated amino acid is transferred to the 3'-OH group of an aspartic acid accetping tRNA.

Genes annotated directly (1):
- DARS1 (aspartyl-tRNA synthetase 1): involved in, IEA

Identifier: GO:0006422
Parent terms: is a tRNA aminoacylation for protein translation
